Compound: PD085795
Species: Homo sapiens
Database: Probes & Drugs

Targets (9):
- ADRA2B (adrenoceptor alpha 2B): biochemical pActivity 6.0
- CYP3A4 (cytochrome P450 family 3 subfamily A member 4): biochemical pActivity 5.4
- PDE3A (phosphodiesterase 3A): biochemical pActivity 6.0
- ADRA2A (adrenoceptor alpha 2A): biochemical pActivity 6.0
- KCNH2 (potassium voltage-gated channel subfamily H member 2): biochemical pActivity 4.89
- OPRM1 (opioid receptor mu 1): biochemical pActivity 6.0
- ADRA1A (adrenoceptor alpha 1A): biochemical pActivity 6.3
- PDE3B (phosphodiesterase 3B): biochemical pActivity 6.0
- REN1: biochemical pActivity 7.4
